small intestine smooth muscle contraction
Sus scrofa, Gene Ontology annotations

A process in which force is generated within smooth muscle tissue, resulting in a change in muscle geometry in the intestine between the stomach and the large intestine.

Identifier: GO:1990770
Parent terms: is a smooth muscle contraction; part of intestine smooth muscle contraction
Aspect: biological process
Evidence codes: IEA electronic annotation

Genes annotated directly (1):
- SCN11A (sodium voltage-gated channel alpha subunit 11): involved in, IEA
